GO term: calcineurin-NFAT signaling cascade
Species: Gallus gallus
Database: Gene Ontology annotations
Description: Any intracellular signal transduction in which the signal is passed on within the cell by activation of a member of the NFAT protein family as a consequence of NFAT dephosphorylation by Ca(2+)-activated calcineurin. The cascade begins with calcium-dependent activation of the phosphatase calcineurin. Calcineurin dephosphorylates multiple phosphoserine residues on NFAT, resulting in the translocation of NFAT to the nucleus. The cascade ends with regulation of transcription by NFAT. The calcineurin-NFAT cascade lies downstream of many cell surface receptors, including G protein-coupled receptors (GPCRs) and receptor tyrosine kinases (RTKs) that signal to mobilize calcium ions (Ca2+).
Identifier: GO:0033173
Parent terms: is a calcineurin-mediated signaling
Aspect: biological process
Evidence codes: IBA biological aspect of ancestor; IEA electronic annotation

Genes annotated directly (3):
- ADGRB2 (adhesion G protein-coupled receptor B2): involved in, IEA
- NFATC1 (nuclear factor of activated T-cells 1): involved in, IBA; IEA
- PPP3R1 (protein phosphatase 3 regulatory subunit B, alpha): involved in, IEA

Genes annotated directly: involved in, IBA (4):
- NFATC2 (nuclear factor of activated T-cells 2)
- NFAT5 (nuclear factor of activated T-cells 5)
- A0A3Q3ASC7
- NFATC3 (nuclear factor of activated T-cells 3)
